# abnormal mitotic sister chromatid segregation with lagging chromosomes, complete sister chromatid separation, and decreased rate of mitotic spindle elongation

Organism: Schizosaccharomyces pombe
Source: PomBase single-locus phenotype annotations

A cellular process phenotype observed in the vegetative growth phase of the life cycle in which the rate, or speed, of mitotic spindle elongation is decreased, and sister chromatids do not move towards the spindle poles at the same time during mitosis prior to completion of chromosome segregation. Although one or more chromosomes remain distant from the spindle pole after the bulk of the DNA has separated, mitotic sister chromatid segregation does eventually go on to complete separation of chromosomes.

Genes whose perturbation gives this phenotype (3):
- alp13 (Clr6 histone deacetylase complex, chromodomain subunit Alp13/Eaf3): alp13delta (deletion, microscopy) PMID:12773392
- chp1 (heterochromatin (HP1) family chromodomain protein Chp1): chp1delta (deletion, microscopy) PMID:11069763
- cid12 (poly(A) polymerase Cid12): csp10-439 (unknown, Not assayed or wild type, microscopy) PMID:11069763

Identifier: FYPO:0005046
Synonyms: abnormal mitotic sister chromatid segregation with lagging chromosomes, complete sister chromatid separation, and decreased rate of mitotic spindle elongation during vegetative growth; lagging mitotic chromosomes, with complete sister chromatid separation and decreased spindle elongation rate; lagging mitotic chromosomes, with complete sister chromatid separation, and decreased rate of mitotic spindle elongation; lagging mitotic sister chromatids, with complete sister chromatid separation, and decreased rate of mitotic spindle elongation
Parent terms: is a decreased rate of mitotic spindle elongation; is a lagging mitotic chromosomes, with complete sister chromatid separation
